Gene set: PMC2742312-1479-7364-3-3-221-S3.PDF-107-NR3C2 NR3C2
Species: Homo sapiens
Database: Enrichr library Rummagene transcription factors
Study: PMC2742312
Set type: gene sets mined from supplementary tables of open-access papers
Resource: https://rummagene.com/

Genes (16):
TMEM131L, LRAT, PDGFC, PPID, GUCY1B1, GATB, TLR2, LRBA, ETFDH, ARFIP1, DCHS2, NR3C2, SFRP2, CTSO, GRIA2, MAB21L2
